ZFAND3 (Homo sapiens): relations recorded in curated interaction databases

ZFAND3 interacts with DNM1 (BioGRID) [PMID 35831314]; FAM25A (BioGRID) [PMID 32296183]; FAM25C (IntAct/BioGRID) [PMID 32296183]; FAM25G (BioGRID) [PMID 32296183]; GOLM1 (IntAct/HPRD) [PMID 16169070]; HNRNPH1 (BioGRID) [PMID 26760575]; HNRNPL (BioGRID) [PMID 28611215]; INCA1 (IntAct/BioGRID) [PMID 32296183]; MAP3K1 (BioGRID) [PMID 25260751]; MIPEP (BioGRID) [PMID 35831314]; PEX5 (IntAct/BioGRID) [PMID 32296183]; RC3H1 (BioGRID) [PMID 35831314]; TNIP2 (BioGRID) [PMID 27609421]; TRIM25 (BioGRID) [PMID 29117863]; TUBG1 (BioGRID) [PMID 23443559]; UBA1 (IntAct) [PMID 25260751]; UBC (BioGRID) [PMID 19285159]; UBE2N (IntAct) [PMID 25260751]; UBE2V1 (IntAct) [PMID 25260751].